U4atac snRNA binding
Mus musculus, Gene Ontology annotations

Binding to a U4atac small nuclear RNA (U4atac snRNA).

Identifier: GO:0030622
Parent terms: is a snRNA binding
Aspect: molecular function
Evidence codes: IEA electronic annotation; ISO sequence orthology; ISS sequence or structural similarity

Genes annotated directly (3):
- Snu13 (SNU13 homolog, small nuclear ribonucleoprotein (U4/U6.U5)): enables, ISS; IEA; ISO
- Prpf31 (pre-mRNA processing factor 31): enables, ISS; IEA; ISO
- Gemin5 (gem nuclear organelle associated protein 5): enables, ISO

Genes annotated directly: enables, IEA (26):
- Gm22031 (predicted gene, 22031)
- Gm22105 (predicted gene, 22105)
- Gm22534 (predicted gene, 22534)
- Gm22713 (predicted gene, 22713)
- Gm23031 (predicted gene, 23031)
- Gm23109 (predicted gene, 23109)
- Gm23226 (predicted gene, 23226)
- Gm23336 (predicted gene, 23336)
- Gm23441 (predicted gene, 23441)
- Gm23494 (predicted gene, 23494)
- Gm23664 (predicted gene, 23664)
- Gm23879 (predicted gene, 23879)
- Gm24274 (predicted gene, 24274)
- Gm24831 (predicted gene, 24831)
- Gm24833 (predicted gene, 24833)
- Gm24922 (predicted gene, 24922)
- Gm24940 (predicted gene, 24940)
- Gm25309 (predicted gene, 25309)
- Gm25338 (predicted gene, 25338)
- Gm25541 (predicted gene, 25541)
- Gm25542 (predicted gene, 25542)
- Gm26007 (predicted gene, 26007)
- Gm26044 (predicted gene, 26044)
- Gm26249 (predicted gene, 26249)
- Gm26357 (predicted gene, 26357)
- Gm26473 (predicted gene, 26473)
